Gene list: PMC7933708-mmc2.xlsx-DNMT-target DNMT1
Species: Homo sapiens
Database: Enrichr library Rummagene transcription factors
Study: PMC7933708
Set type: gene sets mined from supplementary tables of open-access papers
Resource: https://rummagene.com/

Genes (1137):
AARSD1 ABCA1 ABCA8 ABCB9 ABCC1 ABCC3 ABCC4 ABCE1 ABCF2 ABCF2-H2BK1 ABCG2 ABHD10 ABL1 ACADM ACP2 ACTA2 ACVR1B ACVR2A ADAM12 ADCY6 ADIPOR2 ADPGK ADSS2 AGO3 AGO4
AGR2 AGTR1 AHR AKAP1 AKAP12 AKAP8 AKAP9 AKT1 ALCAM ALG3 ALMS1 AMIGO2 AMMECR1 ANAPC1 ANAPC16 ANKRD46 ANLN ANPEP AP1S1 AP1S2 AP2M1 APAF1 APC ARF4 ARFIP1
ARFIP2 ARHGAP29 ARHGAP32 ARHGDIA ARHGEF3 ARID1A ARID2 ARID3A ARID4B ARL10 ARL15 ARL2 ARL5B ARNT ARPC5 ARPC5L ASXL2 ATAD3A ATAD3B ATAD3C ATAT1 ATF6 ATF6B ATG3 ATG9A
ATM ATP10D ATP11C ATP2A2 ATP2B1 ATP6V0A1 ATP6V1C1 ATXN1 AURKA AURKB AXIN2 B3GALNT1 B3GALT4 BACE1 BACH1 BAK1 BAMBI BAP1 BCAT1 BCL2 BCL2L1 BCL2L11 BCL2L2 BCL6 BCL7A
BDNF BET1 BGLAP BIRC2 BIRC3 BIRC6 BMF BMI1 BMPR1B BMPR2 BNIP2 BNIP3 BRCA1 BRCA2 BRD3 BRPF3 BTG2 BTRC C1D C1QBP C8orf44-SGK3 CACNA2D1 CADM1 CALCOCO2 CAMTA1
CAPZA1 CARD19 CARHSP1 CASC3 CASP3 CASP6 CASP7 CASP8 CASP9 CASR CBFB CBX1 CBX5 CBX7 CCKBR CCL1 CCL4 CCL4L1 CCL4L2 CCL5 CCN1 CCN2 CCNA2 CCND1 CCND2
CCND3 CCNE1 CCNE2 CCNF CCNJ CCNL1 CCR1 CD164 CD40 CD40LG CD44 CDC14A CDC14B CDC14C CDC25A CDC25C CDC42 CDCA7 CDCP1 CDH2 CDIPT CDK1 CDK10 CDK4 CDK5RAP1
CDK5RAP3 CDK6 CDKAL1 CDKN1A CDKN1B CDKN1C CDKN2A CDKN3 CDX2 CEBPA CEBPB CEBPG CEMIP2 CEP72 CES1 CES1P1 CFH CFL2 CGN CHAF1A CHD1 CHD9 CHEK1 CHIC2 CHMP2A
CHRNB1 CHUK CIAO1 CIAO2A CLASP2 CLDN1 CLIC1 CLINT1 CLOCK CLU CNN3 CNOT9 COIL COL15A1 COL1A1 COL1A2 COL3A1 COL4A1 COL4A2 COL5A3 COMMD3-BMI1 CORO1A CPAP CPEB2 CPEB3
CPEB4 CPNE6 CPNE8 CREB1 CREBL2 CRHBP CRIM1 CRK CRKL CSF1 CSH1 CSH2 CSHL1 CSRNP3 CTBP1 CTLA4 CTNNB1 CTNNBIP1 CTSL CTSV CUL2 CUL4B CUX1 CXCL1 CXCL12
CXCL2 CXCL3 CXCR4 CYLD CYP24A1 CYP51A1 DACT3 DAP DAXX DCAF7 DCTPP1 DCX DDAH1 DDIT4 DDOST DDX5 DENND6A DERL1 DET1 DFFA DHFR DHFR2 DIABLO DICER1 DIO3
DIPK2A DKK1 DLC1 DLG5 DLX5 DMD DNAJB1 DNAJB11 DNAJB4 DNAJC19 DNAJC27 DND1 DNMT1 DNMT3A DNMT3B DOCK4 DOCK5 DPH1 DPP7 DSP DTL DUSP1 DUSP12 DUSP23 E2F1
E2F2 E2F3 E2F5 E2F6 EBP EDEM1 EDEM3 EDN1 EDNRA EED EFNA1 EFNA3 EGFR EGR1 EGR2 EHD1 EID1 EIF2S1 EIF3J EIF4A1 EIF4A2 EIF4E EIF4EBP1 EIF6 ELAVL4
ELK3 ELMOD2 EMP1 ENTPD3 EP300 EPHA2 ERBB2 ERBB3 ERBB4 ERC1 ERCC8 ERLIN2 ERMP1 ESR1 ESR2 ETS1 ETS2 ETV6 EYA4 EZH2 EZR F2 FABP4 FADD FADS1
FADS2 FAF1 FAR1 FARP1 FAS FBN1 FBN2 FBXW11 FBXW7 FEN1 FGA FGB FGF2 FGF7 FGFR1 FGFR3 FGFRL1 FGG FLI1 FMNL2 FMOD FN1 FNDC3A FNDC3B FOS
FOSB FOXO1 FOXO3 FOXP1 FOXP3 FRG1 FSCN1 FUS FXR2 FZD1 FZD3 G3BP1 G3BP2 GAK GALNT1 GALNT7 GALT GAPDH GATA4 GATA6 GDAP1 GDE1 GEMIN4 GEMIN7 GFM1
GFPT1 GGCT GH1 GH2 GLCCI1 GLI1 GLUL GNA13 GNL3L GOLGA5 GOLGB1 GOLPH3L GORASP2 GPAM GPD1 GPD1L GPD2 GPR137B GRIA1 GRIA2 GRN GRPEL2 GSK3B GTF2H1 GTPBP3
H3-3A H3-5 HARS1 HARS2 HAS2 HBEGF HDAC4 HDHD2 HECTD1 HERC6 HES1 HIF1A HIPK3 HIVEP2 HMGA1 HMGA2 HMGB1 HMGN1 HMOX1 HNF4A HNRNPD HNRNPDL HNRNPK HNRNPM HOMER2
HOXA10 HOXA11 HOXA3 HOXA5 HOXA7 HOXA9 HOXB7 HOXB8 HOXC13 HOXC8 HPN HRH1 HSD17B12 HSDL2 HSF2 HSP90B1 HSP90B2P HSPA1A HSPA1B HTR2C HYAL3 IBSP ICAM1 ICOS ID1
ID2 ID3 IDH1 IER3 IFNGR1 IFRD1 IFRD2 IGF1R IGF2 IGF2BP1 IGF2R IKBIP IKBKB IKBKE IL10 IL11 IL1A IL1B IL1RAP IL1RN IL6 IL6R IMPDH1 INPP5D INPPL1
INSM1 IPO4 IRF4 IRS1 ISCU ISYNA1 ITCH ITGA2 ITGA5 ITGA9 ITGB3 ITGB8 ITPR1 JADE1 JAG1 JAK1 JAK2 JARID2 JAZF1 JMY JUN JUNB JUND KAT2B KBTBD2
KCNMA1 KCNN4 KDM1A KHSRP KIF20B KIF22 KIF2A KIT KIZ KLC1 KLF10 KLF13 KLF4 KLF5 KLK10 KLK6 KMT2A KRAS KREMEN2 KRT7 KRT80 KRT85 LACTB LAMC1 LAMTOR2
LAMTOR3 LAMTOR5 LAT2 LATS2 LCLAT1 LDAH LDOC1 LIF LIN28A LIN28B LMNB2 LOXL2 LPL LRP1 LRP4 LTN1 LUZP1 LYPLA2 M6PR MAD2L1 MAFB MAFG MAGEA1 MAGEA10 MAGEA11
MAGEA12 MAGEA2 MAGEA2B MAGEA3 MAGEA4 MAGEA6 MAGEA8 MAGEA9 MAGEA9B MAOA MAP1A MAP2K1 MAP3K1 MAP3K12 MAP3K2 MAP3K9 MAPK1 MAPK14 MAPK9 MARS2 MAT2A MATR3 MBNL1 MBNL2 MCL1
MCM10 MDH2 MDM4 MECP2 MED1 MED16 MEF2C MEF2D MEIS1 MEIS2 MEOX2 MET MGME1 MIB1 MID1IP1 MIS12 MITF MLEC MLH1 MLLT1 MLLT11 MMP1 MMP13 MMP15 MMP16
MMP2 MMP24 MMS19 MMS22L MOSPD2 MPDU1 MPRIP MRE11 MRM1 MRPS27 MRPS33 MSH2 MSH6 MSI2 MSN MTA2 MTAP MTLN MTRR MTX3 MUC17 MXI1 MYB MYCBP MYCN
MYLIP MYO10 MYO1E MYOC MYORG MYRF MYT1 NAA15 NAA25 NAA40 NACC1 NAPG NCAM1 NCAPG NCAPG2 NCOA3 NCOR2 NEDD4 NEFM NEK4 NF1 NFAT5 NFE2L1 NFIA NFIB
NFKB1 NID1 NIPBL NIT1 NKIRAS2 NLK NOB1 NOTCH1 NOTCH2 NOVA1 NPAT NPC1 NPR3 NR2E1 NR3C1 NR4A2 NRAS NT5C3A NT5E NTRK3 NUCLEOLIN NUDT19 NUFIP2 NUMB NUP93
NXT2 ODC1 ODR4 OMA1 OTULINL P2RX7 P4HA2 P4HB PA2G4 PABPC1 PABPC3 PAFAH1B2 PAK1 PANX1 PARP8 PBRM1 PCBP1 PCDHB10 PCDHB9 PDCD4 PDCD6 PDCD6IP PDE12 PDE2A PDE3A
PDGFB PDGFRB PDHA2 PDK1 PDLIM5 PEA15 PEDS1 PEDS1-UBE2V1 PERP PEX11B PFN2 PGC PGRMC1 PHB1 PHC2 PHF20 PHLDB2 PICALM PIGR PIK3R1 PIK3R4 PIM1 PISD PKD2 PKMYT1
PKN2 PLAG1 PLAGL2 PLAT PLAU PLAUR PLCXD2 PLEC PLEKHA8 PLEKHA8P1 PLK1 PLK2 PLXND1 PMS1 PNP PODXL POGLUT3 POLD1 POLE4 POLR2C POM121 POM121B POM121C POU2F2 POU5F1
POU5F1B PPARA PPARG PPAT PPIF PPM1A PPM1D PPP1R7 PPP2R2A PPP3CA PPP3R1 PPP5C PRAF2 PRDM1 PRIM1 PRKAR2A PRKCE PRKCI PRMT5 PRPF40A PRRC2A PRRG4 PSAT1 PSMD2 PTAR1
PTEN PTGES3L-AARSD1 PTGS2 PTK2 PTP4A3 PTPA PTPN12 PTPN13 PTPN7 PTPRJ PTPRN2 PTPRO PTRH1 PTX3 PWWP2A PXDN PYM1 QSOX2 RAB1B RAB1C RAB21 RAB22A RAB23 RAB27B RAB28
RAB2A RAB30 RAB34 RAB40A RAB40AL RAB40B RAB5C RAB6A RAB6C RAB6D RABGAP1 RAC1 RACGAP1 RAD23B RAD51 RAD51C RAD52 RAF1 RAI14 RAN RANBP3 RARS1 RASA1 RASD1 RASGRP1
RAVER2 RB1 RBL1 RBL2 RBM19 RBM4 RCN2 RCOR1 RDH10 RDX RELN RERE REST RET RFT1 RFX1 RGS2 RGS3 RHEB RHOA RHOB RHOC RIDA RNASEL RNF144A
ROCK1 ROCK2 RP2 RPIA RPL29 RPP38 RPS7 RRM2 RRP1B RRP36 RRP8 RTN4 RUNX1 RUNX2 RUNX3 RXRB S100B SACM1L SAMD10 SDCBP SEC11C SEC23A SEC24A SEH1L SEL1L
SELE SELENOI SEMA4D SERBP1 SERINC3 SERP1 SERPINB5 SERPINE1 SERPINE2 SERTAD2 SESN1 SETD4 SFPQ SFRP2 SGK3 SGPL1 SH3BP4 SHOC2 SIGMAR1 SIRT1 SIX1 SKAP2 SKI SLC11A2 SLC15A1
SLC16A10 SLC16A3 SLC1A4 SLC20A1 SLC25A1 SLC25A22 SLC25A24 SLC25A32 SLC25A40 SLC30A1 SLC35A4 SLC35B3 SLC38A1 SLC38A2 SLC38A5 SLC45A3 SLC75A1 SLC7A1 SLC7A11 SLC7A5 SLC7A6 SMAD1 SMAD2 SMARCD2 SMC1A
SMCHD1 SMO SNAI1 SNAI2 SNAP29 SNCA SNX1 SNX15 SOCS1 SOCS2 SOCS3 SOCS4 SOD1 SOD2 SOX2 SOX4 SOX9 SP1 SP3 SP4 SP7 SPARC SPCS3 SPDEF SPI1
SPOUT1 SPRED1 SPRYD4 SPTLC1 SQSTM1 SRGAP1 SRPRA SRPRB SRSF10 SRSF2 SSR1 ST14 STAT1 STAT3 STAT5A STK3 STMN1 STRADB STRN STX7 SUZ12 SYCP1 SYNE2 SYPL1 TAB2
TAC1 TAF4B TAF9B TBCB TCEAL1 TCF4 TCL1A TDG TENM2 TET1 TFRC TGFB1 TGFB2 TGFB3 TGFBI TGFBR1 TGFBR2 TGFBR3 TGIF1 TGIF2 THBS1 THEM4 THRA THRB TIAM1
TIMM8A TIRAP TJP1 TLE4 TLR2 TM6SF1 TM9SF3 TMC7 TMCO1 TMED10 TMED2 TMED3 TMED7 TMED7-TICAM2 TMEM109 TMEM184B TMEM41B TMEM43 TMEM87A TMOD3 TNFAIP2 TNFAIP3 TNFRSF10A TNFRSF10B TNFRSF10C
TNFRSF10D TNFSF11 TNFSF9 TNPO1 TNRC6A TOM1 TOMM34 TOPORS TP53 TP53INP1 TP63 TPI1 TPM2 TPPP3 TRABD TRAF6 TRAM1 TRIB3 TRIM71 TRMT1 TSC22D3 TSHZ3 TSPAN3 TSPAN8 TSPYL1
TSPYL2 TSPYL6 TTC9C TUBB3 TUG1 TUSC2 TWF1 TXNDC12 TYMS UAP1 UBAP1 UBE2I UBE2J1 UBE2S UBE4A UBQLN1 UGDH UGT8 UHRF1 UHRF2 ULK3 UMPS UTP15 VAMP2 VAMP3
VEGFA VEZF1 VPS39 VSNL1 WASF3 WDFY1 WDR44 WDR6 WDR82 WEE1 WIPF1 WNK1 WNT1 WNT3A WNT5A WT1 XBP1 XPA YAP1 YES1 YIF1B YY1 ZAP70 ZBTB18 ZEB1
ZEB2 ZFPM2 ZIC3 ZMPSTE24 ZNF107 ZNF208 ZNF236 ZNF622 ZNF729 ZNF91 ZNF99 ZNFX1
